S-methyl-5-thioribose-1-phosphate isomerase activity
Homo sapiens, Gene Ontology annotations

Catalysis of the reaction: S-methyl-5-thio-alpha-D-ribose 1-phosphate = S-methyl-5-thio-D-ribulose 1-phosphate.

Identifier: GO:0046523
Synonyms: 5-methylthioribose-1-phosphate isomerase activity
Parent terms: is a intramolecular oxidoreductase activity, interconverting aldoses and ketoses
Aspect: molecular function
Evidence codes: IBA biological aspect of ancestor; IDA direct assay; IEA electronic annotation; TAS traceable author statement

Genes annotated directly (1):
- MRI1 (methylthioribose-1-phosphate isomerase 1): enables, IDA PMID:19620624; TAS; IEA; IBA
